Compound: alpha-Conotoxin VC 1.1
Species: Homo sapiens
Database: Probes & Drugs

Targets (8):
- CHRNA7 (cholinergic receptor nicotinic alpha 7 subunit): biochemical pActivity 5.15
- CHRNA6 (cholinergic receptor nicotinic alpha 6 subunit): cellular pActivity 6.85
- CHRNB4 (cholinergic receptor nicotinic beta 4 subunit): cellular pActivity 5.38
- CHRNA10 (cholinergic receptor nicotinic alpha 10 subunit): biochemical pActivity 6.96; cellular pActivity 6.0
- CHRNA9 (cholinergic receptor nicotinic alpha 9 subunit): biochemical pActivity 6.96; cellular pActivity 6.0
- CHRNA3 (cholinergic receptor nicotinic alpha 3 subunit): cellular pActivity 5.38
- CHRNB2 (cholinergic receptor nicotinic beta 2 subunit): cellular pActivity 5.14
- CHRNB3 (cholinergic receptor nicotinic beta 3 subunit): cellular pActivity 6.85
